GO term: ABC-type glutathione S-conjugate transporter activity
Species: Gallus gallus
Database: Gene Ontology annotations
Description: Catalysis of the reaction: an S-substituted glutathione(in) + ATP + H2O = an S-substituted glutathione(out) + ADP + phosphate + H+.
Identifier: GO:0015431
Synonyms: ATP-dependent glutathione S-conjugate export pump; GS-X pump; MRP1/GS-X pump
Parent terms: is a ABC-type transporter activity; is a sulfur compound transmembrane transporter activity
Aspect: molecular function
Evidence codes: IEA electronic annotation; ISS sequence or structural similarity

Genes annotated directly (1):
- ABCC1 (ATP binding cassette subfamily C member 1): enables, IEA; ISS

Genes annotated directly: enables, IEA (4):
- ABCC10 (ATP binding cassette subfamily C member 10)
- ABCC4 (ATP binding cassette subfamily C member 4)
- ABCC6 (ATP binding cassette subfamily C member 6)
- RALBP1 (ralA binding protein 1)
